Transcription factor: ZSCAN31 (zinc finger and SCAN domain containing 31)
Species: Homo sapiens
Database: ChEA3 tissue library, fibroblast
Content: genes co-expressed with the factor in samples of this tissue

Co-expressed genes (300):
ZFR2, SHF, H4C1, ARGFXP1, MARCKSL1P2, ZNF781, NCKAP1L, ACSF2, H2BC3, GTF2IRD2, U91328.2, NPHP1, TTI2, H4C13, H4C16, OR51E2, ISCA1, ANKRD30B, SULT1C2, CD6, YEATS2, TMEM120B, H2AC7, OSBPL10, ODAD1,
TSPAN10, ZGLP1, H2AC12, ATP5PD, GPR137C, ARGFX, AC098614.2, ATG16L2, ZNF3, RTCA, LGR6, E2F3P2, H2AC15, XYLT2, DDX25, SIAE, DDX19A, EFCAB12, H4C9, PCDHGB8P, LNX2, ST8SIA1, CDC5L, KLHL2, H4C2,
KCNMB4, VPS50, MATCAP2, FOXR2, H2AC2P, CCL16, ZNF835, S1PR3, AZU1, DPP9, EPHA3, H4C5, GPR4, SLC28A2, TUBD1, WDR31, PTCH2, DACT3, H4C11, ZNF90P3, BLTP3A, PLCD4, H4C8, RP1-62D2.4, KIAA0586,
NDRG3, AC111200.2, RAB37, PGPEP1, NPAP1P3, INMT, H2BC11, AMT, NDUFS7, SLC24A4, PRMT7, LAIR1, DAGLB, NGRN, CTD-2369P2.10, H3C13, DNAL1, ZNF623, RP11-483E23.2, H4C15, CCDC24, ZNF277, H2BC20P, ZNF500, H4C6,
H2AC21, TMEM107, SGSM2, BRIX1, H2AC4, NUGGC, H2BC17, MAP3K11, C20orf144, DAND5, HS3ST2, ZNF638, KY, SLC1A6, TCF7L1, GNPTAB, H2BC2P, SEC22A, GRAMD4P5, H2BC15, FKRP, GSTO2, SPIB, H2BC7, H3P4,
DBP, LASP1NB, ANKRD62, ACOXL, RIMBP3B, ZSCAN5A, POMZP3, SAMD13, GREB1, NDUFB1, ATP7A, INTS10, H2BC10, MAPK12, NOX5, TEDDM1, SPAG7, OPRK1, ADGRF1, AKIP1, H4C4, PTCH1, ADGRD2, NEK4, TOR3A,
RP11-497H16.5, MICA, ICA1L, VENTX, H2AC8, KIR2DL2, D2HGDH, DEF8, AL358852.1, EHMT1, AC011515.2, HES7, GLRX5, SATB2, ANKRD13D, HEMK1, AC004386.4, DUX4L45, FAM197Y4, TAF1D, MRPS17P1, SLC16A10, TMEM130, ALDH8A1, ELOA3BP,
SPATA32, DUSP21, HMOX2, OR52D1, ANKZF1, GTF3C5, MIGA1, H3C12, AC004980.10, SERAC1, RIMBP3, LILRA5, CELF4, ELAPOR1, CTD-2267D19.7, AC002314.4, AC073387.2, PPP4R3B, GCLC, ZNF556, GRAMD4P1, DUX4L29, ZNF382, RP11-358N4.3, AC104073.1,
PEX26, PRYP5, C5AR2, PPIE, CYLC1, OR4F28P, GCM1, OR8F1P, LDHBP3, VN1R92P, CPT2, CDY3P, CHAF1B, VTI1A, BRAT1, H4C14, BNIP3P32, H2BC4, AC136616.2, PRDM12, RP11-812D23.1, IL1RAPL1, H2BC27P, TRIM64EP, ANGPT2,
IFNWP9, RP11-405P11.1, NFATC3, TDRD12, GRIA4, OR2AK2, MS4A2, CPA1, AC004980.7, RP11-473P24.2, SCAND3, C10orf120, BAGE2, BRF1, OR2T2, VN1R34P, KRTAP13-4, OR2B11, MAPKBP1, DUX4L17, ADRB1, RP11-570L14.1, RTL1, MIR9-1HG, RBMY2EP,
PPIAL4G, ZNF8, ZSWIM1, MPZL3, RP11-432M8.17, H2AC25, PLA2G4D, MAGEA5P, COX5BP8, RP11-229P13.2, SYT13, CTD-2522B17.8, SLC5A5, MTCO3P43, HNF1B, ZNF383, OR51F2, H2BC12L, MSX1, MTND1P29, ELOA3P, RP11-285M22.2, H3C11, CSKMT, ZNF284,
RP11-62C3.10, RPSAP36, H3C3, AF131216.1, CABYRP1, BLCAP, PLEKHJ1, DNAI4, SDR42E2, H2AC16, RP11-1217F2.9, MAGED4, KIF2B, TMEM235, REXO1L11P, RP11-274J15.2, IREB2, MTND4LP2, SLC11A1, SRGAP2B, CAND1, RP11-19P22.7, GPR32P1, KIN, OR4A21P
